Organism: Homo sapiens
Source: Gene Ontology annotations
Aspect: biological process
Evidence codes: IBA biological aspect of ancestor; IDA direct assay; IEA electronic annotation; ISS sequence or structural similarity; TAS traceable author statement

Genes annotated directly (9):
- SLC26A5 (solute carrier family 26 member 5): involved in, IEA
- SLC2A11 (solute carrier family 2 member 11): involved in, IDA (occurs in plasma membrane) PMID:17710649
- SLC2A2 (solute carrier family 2 member 2): involved in, IDA PMID:23396969; IDA PMID:28083649; IDA (occurs in plasma membrane) PMID:29548810; IDA (occurs in plasma membrane) PMID:8457197
- SLC2A5 (solute carrier family 2 member 5): involved in, TAS PMID:1634504; IDA PMID:28083649; IDA PMID:29548810; IEA; 1 more
- SLC2A6 (solute carrier family 2 member 6): involved in, ISS
- SLC2A7 (solute carrier family 2 member 7): involved in, IDA PMID:29548810
- SLC2A8 (solute carrier family 2 member 8): involved in, ISS; IEA
- SLC2A9 (solute carrier family 2 member 9): involved in, IDA (occurs in plasma membrane) PMID:18842065
- SLC5A10 (solute carrier family 5 member 10): involved in, IEA

Shown not to apply (3):
- SLC2A3 (solute carrier family 2 member 3): involved in, IDA PMID:8457197
- SLC2A9 : involved in, IDA PMID:28083649
- SLC2A7 : involved in, IDA PMID:28083649

GO term: fructose transmembrane transport
The directed movement of fructose into, out of or within a cell, or between cells, by means of some agent such as a transporter or pore. Fructose exists in a open chain form or as a ring compound. D-fructose is the sweetest of the sugars and is found free in a large number of fruits and honey.
Identifier: GO:0015755
Parent terms: is a hexose transmembrane transport
Child terms with annotated genes: fructose import across plasma membrane (1)
